PMC7373860 F5
Homo sapiens, Enrichr library PFOCR Pathways 2023

Study: PMC7373860
Set type: genes read from a pathway figure of a published paper
Resource: https://pfocr.wikipathways.org/

Genes (29):
- CSF2RB (colony stimulating factor 2 receptor subunit beta)
- RASGRF2 (Ras protein specific guanine nucleotide releasing factor 2)
- CDK2 (cyclin dependent kinase 2)
- NRAS (NRAS proto-oncogene, GTPase)
- CDK4 (cyclin dependent kinase 4)
- CDKN2B (cyclin dependent kinase inhibitor 2B)
- RBL2 (RB transcriptional corepressor like 2)
- CDK6 (cyclin dependent kinase 6)
- FAS (Fas cell surface death receptor)
- KRAS (KRas proto-oncogene, GTPase)
- BAX (BCL2 associated X, apoptosis regulator)
- E2F2 (E2F transcription factor 2)
- CCND1 (cyclin D1)
- HSPA1B (heat shock protein family A (Hsp70) member 1B)
- CDKN2A (cyclin dependent kinase inhibitor 2A)
- MAP3K6 (mitogen-activated protein kinase kinase kinase 6)
- ATR (ATR checkpoint kinase)
- HSPA1A (heat shock protein family A (Hsp70) member 1A)
- MAP2K6 (mitogen-activated protein kinase kinase 6)
- CSF2RBP1 (CSF2RB pseudogene 1)
- BCL2L14 (BCL2 like 14)
- CDKN1B (cyclin dependent kinase inhibitor 1B)
- MAP3K1 (mitogen-activated protein kinase kinase kinase 1)
- RB1 (RB transcriptional corepressor 1)
- FLNA (filamin A)
- TP53 (tumor protein p53)
- CCNE1 (cyclin E1)
- BAD (BCL2 associated agonist of cell death)
- E2F4 (E2F transcription factor 4)
